Curated Gene Ontology annotations of one organism
Evidence codes: IDA direct assay; ISS sequence or structural similarity

hydrolase activity (molecular function, GO:0016787)
- GerS (Geraniol synthase, chloroplastic): enables, IDA PMID:15680985

magnesium ion binding (molecular function, GO:0000287)
- GerS: enables, IDA PMID:15680985

manganese ion binding (molecular function, GO:0030145)
- GerS: enables, IDA PMID:15680985

protein homodimerization activity (molecular function, GO:0042803)
- GerS: enables, ISS

geranyl diphosphate metabolic process (biological process, GO:0033383)
- GerS: involved in, IDA PMID:15680985

Organism: Camphora tenuipilis
